microRNA set: Simc1
Species: Mus musculus
Database: miEAA, miRTarBase mature

microRNAs (1):
mmu-miR-301b-3p
